Curated Gene Ontology annotations of one organism
Evidence codes: ISS sequence or structural similarity

mitochondrial inner membrane (cellular component, GO:0005743)
- MT-CYB (Cytochrome b): located in, ISS

Organism: Crocidura fuliginosa
